Disease: Bardet-Biedl syndrome 3
Species: Danio rerio
Database: Alliance of Genome Resources disease annotations
Description: A Bardet-Biedl syndrome that has material basis in homozygous mutation in the ARL6 gene on chromosome 3q11.
Identifier: DOID:0110125
Synonyms: BBS3
Parent terms: is a Bardet-Biedl syndrome
Evidence codes: IEA electronic annotation

Associated genes (1):
- arl6 (ARF like GTPase 6): implicated via orthology, IEA based on ARL6 (Hsa), Arl6 (Mmu)
